# double-strand break repair involved in meiotic recombination

Organism: Xenopus laevis
Source: Gene Ontology annotations
Aspect: biological process
Evidence codes: ISS sequence or structural similarity

The repair of double-strand breaks in DNA via homologous and nonhomologous mechanisms to reform a continuous DNA helix that contributes to reciprocal meiotic recombination.

Genes annotated directly (1):
- fignl1.L (fidgetin-like 1 L homeolog): acts upstream of or within, ISS

Identifier: GO:1990918
Parent terms: is a double-strand break repair; is a meiotic cell cycle process; part of reciprocal meiotic recombination
